Hypotensive agent
Homo sapiens, Human Protein Atlas

Genes (2):
- HBB (hemoglobin subunit beta)
- TAC4 (tachykinin precursor 4)
